# regulation of skeletal muscle tissue growth

Organism: Bos taurus
Source: Gene Ontology annotations
Aspect: biological process
Evidence codes: IEA electronic annotation

Any process that modulates the frequency, rate or extent of skeletal muscle growth.

Genes annotated directly (1):
- DLL1 (delta like canonical Notch ligand 1): involved in, IEA

Further genes annotated to more specific terms (2):
ACTN3, MSTN

Identifier: GO:0048631
Parent terms: is a regulation of developmental growth
Regulates: regulates skeletal muscle tissue growth
Child terms with annotated genes: negative regulation of skeletal muscle tissue growth (1); positive regulation of skeletal muscle tissue growth (2)
